Organism: Homo sapiens
Source: Enrichr library ProteomicsDB 2020
Set type: proteins with high abundance in a cell line or tissue by mass spectrometry
Resource: https://www.proteomicsdb.org/

Genes (506):
ABCF2, ABL1, ACAT2, ACP1, ACSM3, ACTR6, ADAT1, AGGF1, AGPAT4, AHDC1, AK2, ALDH1A2, ALG11, ALG8, ALKBH5, ALKBH7, ALYREF, AMMECR1, ANAPC13, ANK1, ANTXR2, AP2S1, APOB, ARHGAP39, ASB3,
ASPM, ATP5ME, ATP7A, ATPAF2, B3GNT2, BAG4, BAP1, BARD1, BAZ1B, BCL7B, BCOR, BIRC5, BLVRB, BMP2K, BOP1, BYSL, C1orf50, C2orf72, CA8, CABIN1, CACYBP, CASZ1, CCNB1, CCNB2, CCNL2,
CCT2, CCT3, CCT4, CCT5, CCT6A, CCT8, CDAN1, CDC26, CDC45, CDCA5, CDCA8, CDK1, CDK6, CENPC, CENPQ, CEP43, CEP44, CHCHD2, CHCHD4, CHEK1, CHML, CHPT1, CHURC1, CINP, CISD1,
CKB, CKS2, CLCN3, CLIC2, CLSPN, CMBL, CMC2, COIL, COLGALT1, CPSF3, CRCP, CRKL, CSPP1, CTU1, CUTA, CYC1, DCAF13, DCAF16, DCP2, DDX10, DDX17, DDX21, DDX39A, DDX39B, DDX52,
DHFR, DHX30, DHX37, DHX9, DIMT1, DNAJA4, DNAJC12, DNAJC2, DNAJC6, DOT1L, DPH2, DROSHA, DUSP11, DYSF, EDC4, EEF1B2, EEIG2, EFTUD2, EIF1AX, EIF2B3, EIF3B, EIF3I, EIF3J, EIF6, ENOSF1,
EPB41, EPC1, EPC2, ERCC6, ESCO2, ESRRA, ESYT1, EVI5, EXOSC4, EXOSC5, EXOSC7, FAAP100, FADS1, FAM32A, FAM8A1, FASTKD3, FBLL1, FBXO9, FCER1G, FER, FHL3, FIRRM, FLCN, FTH1, FTL,
G3BP2, GABARAP, GABARAPL1, GART, GDPD1, GGNBP2, GLRX3, GNB1L, GNPDA1, GOSR2, GPN2, GRB10, GSE1, GTF2H1, GTF2H5, GTF2IRD1, GTF3C5, GTF3C6, GTSF1, HACD3, HAUS2, HDAC3, HDAC7, HDDC2, HEPH,
HIGD2A, HIRA, HMBOX1, HMBS, HMG20A, HMGB2, HNRNPLL, IBA57, IGF2BP1, INCENP, IPO13, ISYNA1, ITFG2, ITGB8, JMJD6, KAT2A, KATNA1, KBTBD2, KCTD15, KDM2B, KDM6A, KEAP1, KIDINS220, KIF14, KIF22,
KIF2C, KRTCAP2, LARP6, LATS1, LDB1, LEPROTL1, LETMD1, LIAS, LMTK2, LRIF1, LRWD1, LSM2, LSM3, LSM4, LSM5, LTN1, LTV1, LYRM7, LYST, MACO1, MAGEC1, MAGOH, MAK16, MANSC1, MAP3K1,
MAPK1, MAPK15, MAPK1IP1L, MAPK8, MBD3, MBD4, MBTD1, MCM10, MCM8, MEA1, MED21, MELK, METTL2A, METTL5, MICALL2, MKLN1, MLX, MLXIP, MMACHC, MNAT1, MORC3, MPP1, MPZL1, MRTO4, MTPN,
MYBL2, NAA40, NAB2, NADK, NARF, NDEL1, NDRG2, NDUFA11, NDUFA5, NDUFAB1, NFATC3, NFYC, NGLY1, NGRN, NIPA2, NOB1, NOCT, NOSIP, NPM3, NQO2, NSMAF, NSUN2, NUBP2, NUDT4, NUFIP2,
NUP214, NXT1, OAT, ODR4, OGFOD1, OIP5, ORC1, OSBPL6, OTUD5, PA2G4, PAAF1, PANX1, PAXIP1, PCGF5, PCGF6, PCMT1, PDCD2, PDE4DIP, PDSS1, PEX6, PFAS, PHF12, PHF19, PHF21A, PIAS4,
PICALM, PIGG, PIN4, PKLR, PKMYT1, PLCD1, PLK1, PLXNA2, POLE, POLI, POLR1C, POLR3A, POLR3D, POLR3G, POLR3H, PPAT, PPIL1, PPIL2, PPP2R1B, PRAME, PRDX6, PRMT1, PRPF38A, PSMA4, PSMA5,
PSMA7, PSMB4, PSMB5, PSMB6, PSMC3IP, PSMC6, PSMD11, PSMD12, PSMD13, PSMD14, PSMD4, PSMD6, PSME3, PSMG1, PSMG3, PUS10, PUS7, PUS7L, PYCR2, RAD51, RAD51C, RANBP1, RANBP9, RAP1GAP, RAVER1,
RCOR1, REEP6, REST, RGL2, RHOT2, RIMOC1, RIOK1, RIOK2, RIPK1, RNF126, RNF149, ROMO1, RPA3, RPF1, RPL14, RPL15, RPL23A, RPL26L1, RPL3, RPL31, RPL35A, RPL5, RPS11, RPS2, RPS20,
RPS27L, RPS3, RPS3A, RPS4X, RPS5, RPS6, RPS6KC1, RPS7, RPS8, RSBN1L, RSL24D1, RUVBL2, RXRA, SAMSN1, SARS1, SBDS, SBNO1, SCAP, SCML2, SDF2L1, SDHD, SEC61G, SENP6, SGTA, SIK2,
SIK3, SIRAL2, SKA1, SKIC8, SKP2, SLC25A21, SLC30A5, SLC38A9, SMG5, SMYD2, SNAP29, SNX14, SPC24, SPNS1, SPTA1, SRM, SRPK1, SRRM2, SSB, SSR4, ST7, STARD13, STARD3, STAT5A, STRAP,
SUGP2, SUPT3H, SUPT7L, SYAP1, TADA3, TAF10, TAF2, TAF8, TARBP2, TBCE, TBL3, TBX3, TCP1, TFPT, THADA, TMEM184C, TMEM38B, TMEM50A, TMEM70, TMEM9, TMOD1, TMUB2, TNRC18, TNRC6C, TOMM40,
TOP3A, TOPBP1, TPRKB, TRAF4, TRAPPC1, TRERF1, TRIM11, TRIM14, TRMT2A, TSEN15, TTC21B, TTC4, TUFM, TWSG1, TXNL4B, TYMS, TYW5, UBAC1, UBE2B, UBE2G1, UBE2J2, UBE2K, UBE2L3, UBE2S, UBE2T,
UBN2, UBR3, UCHL5, UCK2, UFSP2, UROD, USP14, USP6NL, UTP14A, VAPA, VARS1, VBP1, VPS26A, VPS37C, VTA1, WDR12, WDR4, WDR74, WDR77, WDSUB1, WNK4, WRN, XPA, XPO5, YIF1B,
YOD1, YRDC, ZDHHC3, ZFC3H1, ZHX1, ZNF770

Gene set: Hematopoietic K-562 BTO:0000664 K562 R1
